receptor mediated endocytosis defective
Caenorhabditis elegans, WormBase phenotype annotations

Animals exhibit defects in the cell-mediated uptake of external materials via receptor activity. Receptor-mediated endocytosis ensures specificity of transport and generally occurs via clathrin-coated pits and vesicles. In C. elegans, this is often judged by the lack of yolk uptake in oocytes.

Identifier: WBPhenotype:0001425
Parent terms: is a endocytic transport defect; is a oocyte physiology variant

Genes whose perturbation gives this phenotype (706):
- 21ur-15445: (allele) WBPaper00029049
- aars-1: (RNAi) WBPaper00030951
- abi-1: (RNAi) WBPaper00030951
- acdh-13: (RNAi) WBPaper00030951
- acdh-4: (RNAi) WBPaper00030951
- act-1: (RNAi) WBPaper00030951
- act-2: (RNAi) WBPaper00030951
- act-3: (RNAi) WBPaper00030951
- act-5: (RNAi) WBPaper00030951
- ada-2: (RNAi) WBPaper00030951
- adk-1: (RNAi) WBPaper00030951
- adsl-1: (RNAi) WBPaper00030951
- adss-1: (RNAi) WBPaper00030951
- aff-1: (RNAi) WBPaper00030951
- agef-1: (RNAi) WBPaper00030951
- ahcy-1: (RNAi) WBPaper00030951
- algn-11: (RNAi) WBPaper00030951
- alh-13 (Glutamate 5-kinase): (RNAi) WBPaper00030951
- alh-6: (RNAi) WBPaper00030951
- ani-1: (RNAi) WBPaper00030951
- anr-11: (RNAi) WBPaper00030951
- ant-1.3: (RNAi) WBPaper00030951
- ant-1.4: (RNAi) WBPaper00030951
- apc-1: (RNAi) WBPaper00030951
- apc-2: (RNAi) WBPaper00030951
- arf-1: (allele) WBPaper00038432
- arl-1: (RNAi) WBPaper00030951
- arp-1: (RNAi) WBPaper00030951
- arx-2: (RNAi) WBPaper00030951
- asd-2: (RNAi) WBPaper00030951
- atad-3: (RNAi) WBPaper00030951
- atp-2: (RNAi) WBPaper00030951
- attf-3: (RNAi) WBPaper00030951
- B0280.9: (RNAi) WBPaper00030951
- bar-1: (RNAi) WBPaper00030951
- bcs-1: (RNAi) WBPaper00030951
- bop-1: (RNAi) WBPaper00030951
- brf-1: (RNAi) WBPaper00030951
- btb-4 (BTB domain-containing protein): (RNAi) WBPaper00030951
- btbz-2: (RNAi) WBPaper00030951
- bud-13: (RNAi) WBPaper00030951
- bud-31: (RNAi) WBPaper00030951
- bus-24: (RNAi) WBPaper00030951
- byn-1: (RNAi) WBPaper00030951
- C03D6.1: (RNAi) WBPaper00030951
- C06A5.3: (RNAi) WBPaper00030951
- C07H6.10: (RNAi) WBPaper00030951
- C08F8.2: (RNAi) WBPaper00030951
- C16A3.5: (RNAi) WBPaper00030951
- C16A3.6: (RNAi) WBPaper00030951
- C16C10.1: (RNAi) WBPaper00030951
- C18A3.3 (putative rRNA-processing protein EBP2 homolog): (RNAi) WBPaper00030951
- C23H3.5: (RNAi) WBPaper00030951
- C26F1.3: (RNAi) WBPaper00030951
- C27F2.4: (RNAi) WBPaper00030951
- C29F9.8: (RNAi) WBPaper00030951
- C29F9.9: (RNAi) WBPaper00030951
- C34C12.8: (RNAi) WBPaper00030951
- C37C3.2 (Eukaryotic translation initiation factor 5): (RNAi) WBPaper00030951
- C37H5.5: (RNAi) WBPaper00030951
- C43E11.9: (RNAi) WBPaper00030951
- C47E12.2: (RNAi) WBPaper00030951
- C48B4.9: (RNAi) WBPaper00030951
- C48B6.2: (RNAi) WBPaper00030951
- C49A1.1: (RNAi) WBPaper00030951
- C50F4.12: (RNAi) WBPaper00030951
- C50F4.4: (RNAi) WBPaper00030951
- C53H9.2: (RNAi) WBPaper00030951
- capg-2: (RNAi) WBPaper00030951
- cbd-1: (RNAi) WBPaper00030951
- ccdc-55: (RNAi) WBPaper00030951
- ccf-1: (RNAi) WBPaper00030951
- cchl-1: (RNAi) WBPaper00030951
- ccnk-1: (RNAi) WBPaper00030951
- cct-1: (RNAi) WBPaper00030951
- cct-2: (RNAi) WBPaper00030951
- cct-4: (RNAi) WBPaper00030951
- cct-5: (RNAi) WBPaper00030951
- cct-7: (RNAi) WBPaper00030951
- cct-8: (RNAi) WBPaper00030951
- cdc-25.2: (RNAi) WBPaper00030951
- cdc-37: (RNAi) WBPaper00030951
- cdc-42: (RNAi) WBPaper00030951
- cdc-48.3: (RNAi) WBPaper00030951
- cdc-6: (RNAi) WBPaper00030951
- cdk-12 (Cyclin-dependent kinase 12): (RNAi) WBPaper00030951
- cdt-2: (RNAi) WBPaper00030951
- ceh-20: (RNAi) WBPaper00030951
- ceh-22 (Homeobox domain-containing protein;Homeobox protein ceh-22): (RNAi) WBPaper00030951
- cel-1: (RNAi) WBPaper00030951
- cgh-1: (RNAi) WBPaper00030951
- chc-1: (RNAi) WBPaper00030951; (RNAi) WBPaper00030865; (RNAi) WBPaper00028972
- chp-1: (RNAi) WBPaper00030951
- clpp-1: (RNAi) WBPaper00030951
- clsp-1: (RNAi) WBPaper00030951
- cmd-1 (Calmodulin;EF-hand domain-containing protein): (RNAi) WBPaper00030951
- cnt-2 (Arf-GAP with ANK repeat and PH domain-containing protein cnt-2): (allele) WBPaper00038432
- col-108: (RNAi) WBPaper00030951
- col-117: (RNAi) WBPaper00030951
- col-125: (RNAi) WBPaper00030951
- col-3: (RNAi) WBPaper00030951
- copb-2: (RNAi) WBPaper00030951
- copg-1: (RNAi) WBPaper00030951
- copz-1: (RNAi) WBPaper00030951
- cox-11: (RNAi) WBPaper00030951
- cox-6B: (RNAi) WBPaper00030951
- cpf-1 (Cleavage stimulation factor 50 kDa subunit): (RNAi) WBPaper00030951
- cpf-2: (RNAi) WBPaper00030951
- cpr-9: (RNAi) WBPaper00030951
- crn-1: (RNAi) WBPaper00030951
- crn-3: (RNAi) WBPaper00030951
- ctps-1: (RNAi) WBPaper00030951
- cul-1: (RNAi) WBPaper00030951
- cwc-15: (RNAi) WBPaper00030951
- cyd-1: (RNAi) WBPaper00030951
- cyk-1: (RNAi) WBPaper00030951
- cyk-4: (RNAi) WBPaper00030951
- cytb-5.1: (RNAi) WBPaper00030951
- czw-1: (RNAi) WBPaper00030951
- D1046.2: (RNAi) WBPaper00030951
- D2030.3: (RNAi) WBPaper00030951
- dab-1: (RNAi) WBPaper00030951
- dad-1: (RNAi) WBPaper00030951
- dars-1: (RNAi) WBPaper00030951
- daz-1: (RNAi) WBPaper00030951
- dbr-1: (RNAi) WBPaper00030951
- dcaf-1: (RNAi) WBPaper00030951
- dcaf-13: (RNAi) WBPaper00030951
- dcp-66: (RNAi) WBPaper00030951
- ddb-1: (RNAi) WBPaper00030951
- ddx-15: (RNAi) WBPaper00030951
- ddx-46: (RNAi) WBPaper00030951
- die-1: (RNAi) WBPaper00030951
- dlat-1: (RNAi) WBPaper00030951
- dlc-1: (RNAi) WBPaper00030951
- dli-1: (RNAi) WBPaper00030951
- dlst-1: (RNAi) WBPaper00030951
- dmd-5: (RNAi) WBPaper00030951
- dnj-21: (RNAi) WBPaper00030951
- dnj-22: (RNAi) WBPaper00030951
- dnj-8: (RNAi) WBPaper00030951
- dohh-1: (RNAi) WBPaper00030951
- dyci-1: (RNAi) WBPaper00030951
- dyn-1: (RNAi) WBPaper00027659; (RNAi) WBPaper00030951
- E02H1.1 (putative dimethyladenosine transferase): (RNAi) WBPaper00030951
- ears-2: (RNAi) WBPaper00030951
- ech-1.2: (RNAi) WBPaper00030951
- ect-2: (RNAi) WBPaper00030951
- eef-1B.1: (RNAi) WBPaper00030951
- efl-3: (RNAi) WBPaper00030951
- efr-3: (RNAi) WBPaper00030951
- egl-15: (RNAi) WBPaper00030951
- egl-43: (RNAi) WBPaper00030951
- egl-45: (RNAi) WBPaper00030951
- eif-1.A: (RNAi) WBPaper00030951
- eif-2Bbeta: (RNAi) WBPaper00030951
- eif-2Bdelta: (RNAi) WBPaper00030951
- eif-2Bgamma (Translation initiation factor eIF2B subunit gamma): (RNAi) WBPaper00030951
- eif-3.B: (RNAi) WBPaper00030951
- eif-3.D: (RNAi) WBPaper00030951
- eif-3.E: (RNAi) WBPaper00030951
- eif-3.F: (RNAi) WBPaper00030951
- eif-3.H: (RNAi) WBPaper00030951
- eif-6 (Eukaryotic translation initiation factor 6): (RNAi) WBPaper00030951
- ekl-4: (RNAi) WBPaper00030951
- elac-2: (RNAi) WBPaper00030951
- elc-1: (RNAi) WBPaper00030951
- emb-9: (RNAi) WBPaper00030951
- emc-1: (RNAi) WBPaper00030951
- emc-2: (RNAi) WBPaper00030951
- enol-1: (RNAi) WBPaper00030951
- enpl-1: (RNAi) WBPaper00030951
- epc-1: (RNAi) WBPaper00030951
- epg-2: (RNAi) WBPaper00030951
- epi-1: (RNAi) WBPaper00030951
- epn-1: (RNAi) WBPaper00030951
- eps-8: (RNAi) WBPaper00030951
- erfa-1: (RNAi) WBPaper00030951
- erfa-3 (GTP-eEF1A C-terminal domain-containing protein;Tr-type G domain-containing protein): (RNAi) WBPaper00030951
- erm-1: (RNAi) WBPaper00030951
- erp-44.1: (RNAi) WBPaper00030951
- evl-14: (RNAi) WBPaper00030951
- exos-3: (RNAi) WBPaper00030951
- exos-7: (RNAi) WBPaper00030951
- F07E5.5: (RNAi) WBPaper00030951
- F10C1.t2: (RNAi) WBPaper00030951
- F10E7.5: (RNAi) WBPaper00030951
- F10E7.6 (uncharacterized protein): (RNAi) WBPaper00030951
- F10E9.4: (RNAi) WBPaper00030951
- F10E9.5: (RNAi) WBPaper00030951
- F13H8.2: (RNAi) WBPaper00030951
- F16B4.5: (RNAi) WBPaper00030951
- F16B4.6: (RNAi) WBPaper00030951
- F23B12.7: (RNAi) WBPaper00030951
- F23F1.5: (RNAi) WBPaper00030951
- F23H11.2: (RNAi) WBPaper00030951
- F25H2.12: (RNAi) WBPaper00030951
- F25H2.14: (RNAi) WBPaper00030951
- F25H2.4: (RNAi) WBPaper00030951
- F25H8.2: (RNAi) WBPaper00030951
- F26A10.2: (RNAi) WBPaper00030951
- F26D10.24: (RNAi) WBPaper00030951
- F26E4.4: (RNAi) WBPaper00030951
- F27C1.3: (RNAi) WBPaper00030951
- F28E10.4: (RNAi) WBPaper00030951
- F29A7.6: (RNAi) WBPaper00030951
- F29B9.8 (Serpentine Receptor, class T): (RNAi) WBPaper00030951
- F30A10.9: (RNAi) WBPaper00030951
- F31C3.6: (RNAi) WBPaper00030951
- F31D4.2 (Sugar phosphate phosphatase): (RNAi) WBPaper00030951
- F37C12.14: (RNAi) WBPaper00030951
- F42C5.9: (RNAi) WBPaper00030951
- F44G4.1: (RNAi) WBPaper00030951
- F46B6.6 (Tr-type G domain-containing protein): (RNAi) WBPaper00030951
- F49C12.12: (RNAi) WBPaper00030951
- F54C9.12: (RNAi) WBPaper00030951
- F54C9.9: (RNAi) WBPaper00030951
- F54D1.6: (RNAi) WBPaper00030951
- F54D5.5: (RNAi) WBPaper00030951
- F55F10.1 (Midasin;VWFA domain-containing protein): (RNAi) WBPaper00030951
- F55F8.2 (ATP-dependent RNA helicase): (RNAi) WBPaper00030951
- F56B3.4: (RNAi) WBPaper00030951
- F57B10.8: (RNAi) WBPaper00030951
- F58B3.4: (RNAi) WBPaper00030951
- fars-1: (RNAi) WBPaper00030951
- fat-2: (RNAi) WBPaper00030951
- fat-6: (RNAi) WBPaper00030951
- fat-7: (RNAi) WBPaper00030951
- fbf-1: (RNAi) WBPaper00030951
- fbf-2: (RNAi) WBPaper00030951
- fkh-6: (RNAi) WBPaper00030951
- fog-3: (RNAi) WBPaper00030951
- fos-1: (RNAi) WBPaper00030951
- frm-10: (RNAi) WBPaper00030951
- ftt-2: (RNAi) WBPaper00030951
- fubl-4: (RNAi) WBPaper00030951
- fum-1: (RNAi) WBPaper00030951
- fzy-1: (RNAi) WBPaper00030951
- gadr-4: (RNAi) WBPaper00030951
- garr-1: (RNAi) WBPaper00030951
- gars-1: (RNAi) WBPaper00030951
- gas-1: (RNAi) WBPaper00030951
- gbf-1: (RNAi) WBPaper00030951
- gei-4: (RNAi) WBPaper00030951
- gex-3: (RNAi) WBPaper00030951
- gfi-2: (RNAi) WBPaper00030951
- gfm-1: (RNAi) WBPaper00030951
- gkow-1: (RNAi) WBPaper00030951
- glb-4: (RNAi) WBPaper00030951
- gld-1: (RNAi) WBPaper00030951
- gld-2: (RNAi) WBPaper00030951
- gldi-1: (RNAi) WBPaper00030951
- gldi-11: (RNAi) WBPaper00030951
- gldi-7: (RNAi) WBPaper00030951
- glp-4: (RNAi) WBPaper00030951
- gop-2 (GPN-loop GTPase 1): (RNAi) WBPaper00030951
- gop-3: (RNAi) WBPaper00030951
- gpr-1: (RNAi) WBPaper00030951
- gpr-2: (RNAi) WBPaper00030951
- grdn-1: (RNAi) WBPaper00030951
- gsa-1: (RNAi) WBPaper00030951
- gsk-3: (RNAi) WBPaper00030951
- gtf-2E1: (RNAi) WBPaper00030951
- gtf-2E2: (RNAi) WBPaper00030951
- gtf-2F1: (RNAi) WBPaper00030951
- gtf-2F2: (RNAi) WBPaper00030951
- gtf-2H1: (RNAi) WBPaper00030951
- guk-1: (RNAi) WBPaper00030951
- gut-2: (RNAi) WBPaper00030951
- H06I04.3: (RNAi) WBPaper00030951
- H35B03.2: (RNAi) WBPaper00030951
- ham-3: (RNAi) WBPaper00030951
- hars-1: (RNAi) WBPaper00030951
- hcp-4: (RNAi) WBPaper00030951
- hda-1: (RNAi) WBPaper00030951
- him-1: (RNAi) WBPaper00030951
- him-10: (RNAi) WBPaper00030951
- his-31: (RNAi) WBPaper00030951
- hlh-12: (RNAi) WBPaper00030951
- hlh-28: (RNAi) WBPaper00029063
- hlh-29: (RNAi) WBPaper00029063
- hmg-1.2: (RNAi) WBPaper00030951
- hmgr-1: (RNAi) WBPaper00030951
- hmgs-1: (RNAi) WBPaper00030951
- hmp-2: (RNAi) WBPaper00030951
- hmr-1: (RNAi) WBPaper00030951
- hpo-19: (RNAi) WBPaper00030951
- hpo-31: (RNAi) WBPaper00030951
- hrg-13: (RNAi) WBPaper00030951
- hsf-1: (RNAi) WBPaper00030951
- hsp-1: (RNAi) WBPaper00030951
- hsp-110: (RNAi) WBPaper00030951
- iars-1: (RNAi) WBPaper00030951
- iars-2: (RNAi) WBPaper00030951
- icd-1: (RNAi) WBPaper00030951
- icln-1: (RNAi) WBPaper00030951
- icp-1: (RNAi) WBPaper00030951
- idha-1: (RNAi) WBPaper00030951
- ifb-1: (RNAi) WBPaper00030951
- iff-2: (RNAi) WBPaper00030951
- ify-1: (RNAi) WBPaper00030951
- imb-2: (RNAi) WBPaper00030951
- imb-3: (RNAi) WBPaper00030951
- ina-1: (RNAi) WBPaper00030951
- ints-1: (RNAi) WBPaper00030951
- ints-6: (RNAi) WBPaper00030951
- ints-7: (RNAi) WBPaper00030951
- inx-11: (RNAi) WBPaper00030951
- inx-8: (RNAi) WBPaper00030951
- inx-9: (RNAi) WBPaper00030951
- itr-1: (RNAi) WBPaper00030951
- K03B4.1: (RNAi) WBPaper00030951
- K04C2.2: (RNAi) WBPaper00030951
- K04G7.1: (RNAi) WBPaper00030951
- K07F5.14: (RNAi) WBPaper00030951
- K08F9.4: (RNAi) WBPaper00030951
- K11D9.5: (RNAi) WBPaper00030951
- K12H4.5: (RNAi) WBPaper00030951
- kbp-3: (RNAi) WBPaper00030951
- kdin-1: (RNAi) WBPaper00030951
- kin-21: (RNAi) WBPaper00030951
- klp-19: (RNAi) WBPaper00030951
- knl-3: (RNAi) WBPaper00030951
- lag-2 (Protein lag-2): (RNAi) WBPaper00030951
- ldb-1: (RNAi) WBPaper00030951
- lelo-4: (RNAi) WBPaper00030951
- leo-1: (RNAi) WBPaper00030951
- let-268: (RNAi) WBPaper00030951
- let-355: (RNAi) WBPaper00030951
- let-4: (RNAi) WBPaper00030951
- let-504 (NF-kappa-B-activating protein C-terminal domain-containing protein): (RNAi) WBPaper00030951
- let-526 (ARID domain-containing protein): (RNAi) WBPaper00030951
- let-60: (RNAi) WBPaper00030951
- let-607: (RNAi) WBPaper00030951
- let-711: (RNAi) WBPaper00030951
- let-765: (RNAi) WBPaper00030951
- let-805 (Fibronectin type-III domain-containing protein;SHOCT domain-containing protein): (RNAi) WBPaper00030951
- letm-1: (RNAi) WBPaper00030951
- lig-1: (RNAi) WBPaper00030951
- lin-12 (lin-12/Notch intracellular domain): (RNAi) WBPaper00030951
- lin-23: (RNAi) WBPaper00030951
- lin-40 (DIOX_N domain-containing protein;ELM2 domain-containing protein): (RNAi) WBPaper00030951
- lin-41 (Protein lin-41): (RNAi) WBPaper00030951
- lin-54: (RNAi) WBPaper00030951
- lin-59: (RNAi) WBPaper00030951
- lin-7: (RNAi) WBPaper00030951
- linc-109: (RNAi) WBPaper00030951
- lpd-2: (RNAi) WBPaper00030951
- lpd-6: (RNAi) WBPaper00030951
- lpl-1: (RNAi) WBPaper00030951
- lpr-5: (RNAi) WBPaper00030951
- lsm-4 (putative U6 snRNA-associated Sm-like protein LSm4): (RNAi) WBPaper00030951
- lsy-12: (RNAi) WBPaper00030951
- M117.3: (RNAi) WBPaper00030951
- map-2: (RNAi) WBPaper00030951
- marc-2: (RNAi) WBPaper00030951
- mat-1: (RNAi) WBPaper00030951
- mat-3: (RNAi) WBPaper00030951
- mdh-2: (RNAi) WBPaper00030951
- mdt-15: (RNAi) WBPaper00030951
- mdt-17: (RNAi) WBPaper00030951
- mdt-18: (RNAi) WBPaper00030951
- mdt-22: (RNAi) WBPaper00030951
- mdt-26: (RNAi) WBPaper00030951
- mdt-30: (RNAi) WBPaper00030951
- mel-11: (RNAi) WBPaper00030951
- mel-46: (RNAi) WBPaper00030951
- mev-1: (RNAi) WBPaper00030951
- mfap-1: (RNAi) WBPaper00030951
- mig-15 (Serine/threonine-protein kinase mig-15): (RNAi) WBPaper00030951
- mig-22 (Chondroitin sulfate synthase mig-22): (RNAi) WBPaper00030951
- mig-38: (RNAi) WBPaper00030951
- mig-6: (RNAi) WBPaper00030951
- mma-1: (RNAi) WBPaper00030951
- mml-1: (RNAi) WBPaper00030951
- moa-2: (RNAi) WBPaper00030951
- mog-1: (RNAi) WBPaper00030951
- mog-7: (RNAi) WBPaper00030951
- mrpl-1: (RNAi) WBPaper00030951
- mrpl-10: (RNAi) WBPaper00030951
- mrpl-11: (RNAi) WBPaper00030951
- mrpl-17: (RNAi) WBPaper00030951
- mrpl-2: (RNAi) WBPaper00030951
- mrpl-23: (RNAi) WBPaper00030951
- mrpl-24: (RNAi) WBPaper00030951
- mrpl-4 (Large ribosomal subunit protein uL4m): (RNAi) WBPaper00030951
- mrpl-42: (RNAi) WBPaper00030951
- mrpl-48: (RNAi) WBPaper00030951
- mrpl-50: (RNAi) WBPaper00030951
- mrpl-51: (RNAi) WBPaper00030951
- mrpl-54: (RNAi) WBPaper00030951
- mrps-11 (Ribosomal protein S11): (RNAi) WBPaper00030951
- mrps-16: (RNAi) WBPaper00030951
- mrps-18.C: (RNAi) WBPaper00030951
- mrps-18B: (RNAi) WBPaper00030951
- mrps-18C: (RNAi) WBPaper00030951
- mrps-2 (Small ribosomal subunit protein uS2m): (RNAi) WBPaper00030951
- mrps-21: (RNAi) WBPaper00030951
- mrps-22: (RNAi) WBPaper00030951
- mrps-23: (RNAi) WBPaper00030951
- mrps-27: (RNAi) WBPaper00030951
- mrps-5: (RNAi) WBPaper00030951
- mrps-9: (RNAi) WBPaper00030951
- mua-6: (RNAi) WBPaper00030951
- mup-2: (RNAi) WBPaper00030951
- mup-4 (Transmembrane matrix receptor MUP-4): (RNAi) WBPaper00030951
- mvb-12: (RNAi) WBPaper00031035
- myo-3: (RNAi) WBPaper00030951
- mys-1: (RNAi) WBPaper00030951
- natc-1: (RNAi) WBPaper00030951
- ncbp-1 (Nuclear cap-binding protein subunit 1): (RNAi) WBPaper00030951
- ncbp-2: (RNAi) WBPaper00030951
- ndab-1: (RNAi) WBPaper00030951
- ndk-1: (RNAi) WBPaper00030951
- ndub-3: (RNAi) WBPaper00030951
- ndub-6: (RNAi) WBPaper00030951
- nduc-2: (RNAi) WBPaper00030951
- nduf-2.2: (RNAi) WBPaper00030951
- nduf-9: (RNAi) WBPaper00030951
- nfyc-1: (RNAi) WBPaper00030951
- nhr-49: (RNAi) WBPaper00030951
- nifk-1: (RNAi) WBPaper00030951
- nipi-3: (RNAi) WBPaper00030951
- nkb-1: (RNAi) WBPaper00030951
- nmt-1: (RNAi) WBPaper00030951
- nmy-2: (RNAi) WBPaper00030951
- nobh-1: (RNAi) WBPaper00030951
- noca-1 (Non-centrosomal microtubule array protein 1): (RNAi) WBPaper00030951
- nol-14: (RNAi) WBPaper00030951
- nol-16: (RNAi) WBPaper00030951
- nol-53: (RNAi) WBPaper00030951
- nol-58: (RNAi) WBPaper00030951
- npl-4.1 (Nuclear protein localization protein 4 homolog 1): (RNAi) WBPaper00030951
- npl-4.2: (RNAi) WBPaper00030951
- npp-1: (RNAi) WBPaper00030951
- npp-11: (RNAi) WBPaper00030951
- npp-20: (RNAi) WBPaper00030951
- npp-4: (RNAi) WBPaper00030951
- npp-6: (RNAi) WBPaper00030951
- nrf-6: (RNAi) WBPaper00030951
- nsf-1: (RNAi) WBPaper00030951
- ntl-2.1: (RNAi) WBPaper00030951
- nuo-2: (RNAi) WBPaper00030951
- nuo-6: (RNAi) WBPaper00030951
- nxt-1 (NTF2-related export protein): (RNAi) WBPaper00030951
- ostd-1 (Dolichyl-diphosphooligosaccharide--protein glycosyltransferase subunit 2): (RNAi) WBPaper00030951
- oxa-1: (RNAi) WBPaper00030951
- paa-1: (RNAi) WBPaper00030951
- pab-1: (RNAi) WBPaper00030951
- pabp-2 (RRM domain-containing protein): (RNAi) WBPaper00030951
- pafo-1: (RNAi) WBPaper00030951
- par-3: (RNAi) WBPaper00030951
- par-5 (14-3-3 domain-containing protein;14-3-3-like protein 1): (RNAi) WBPaper00030951
- par-6: (RNAi) WBPaper00030951
- pars-1: (RNAi) WBPaper00030951
- pars-2: (RNAi) WBPaper00030951
- pas-3: (RNAi) WBPaper00030951
- pat-10: (RNAi) WBPaper00030951
- pat-2: (RNAi) WBPaper00030951
- pat-4 (Integrin-linked protein kinase homolog pat-4): (RNAi) WBPaper00030951
- pdcd-2: (RNAi) WBPaper00030951
- pdha-1: (RNAi) WBPaper00030951
- penr-1: (RNAi) WBPaper00030951
- pes-8: (RNAi) WBPaper00030951
- pfd-6 (putative prefoldin subunit 6): (RNAi) WBPaper00030951
- pho-1: (RNAi) WBPaper00030951
- pigs-1: (RNAi) WBPaper00030951
- pkc-3: (RNAi) WBPaper00030951
- plc-3: (RNAi) WBPaper00030951
- pmlr-1: (RNAi) WBPaper00030951
- pold-1: (RNAi) WBPaper00030951
- popl-1: (RNAi) WBPaper00030951
- popl-7: (RNAi) WBPaper00030951
- ppcd-1: (RNAi) WBPaper00030951
- pri-2: (RNAi) WBPaper00030951
- pro-1: (RNAi) WBPaper00030951
- pro-2: (RNAi) WBPaper00030951
- pro-3: (RNAi) WBPaper00030951
- prp-19: (RNAi) WBPaper00030951
- prp-21 (uncharacterized protein): (RNAi) WBPaper00030951
- prp-3: (RNAi) WBPaper00030951
- prp-38: (RNAi) WBPaper00030951
- prp-40: (RNAi) WBPaper00030951
- prp-6: (RNAi) WBPaper00030951
- prp-8: (RNAi) WBPaper00030951
- psf-2: (RNAi) WBPaper00030951
- psf-3: (RNAi) WBPaper00030951
- ptc-1: (RNAi) WBPaper00030951
- R02F2.7: (RNAi) WBPaper00030951
- R07H5.9 (Kinesin motor domain-containing protein): (RNAi) WBPaper00030951
- R186.3: (RNAi) WBPaper00030951
- R186.8: (RNAi) WBPaper00030951
- rab-1: (RNAi) WBPaper00030951
- rab-10 (Ras-related protein Rab-10): (RNAi) WBPaper00030951
- rab-11.1: (RNAi) WBPaper00028972
- rab-5: (RNAi) WBPaper00030951; (RNAi) WBPaper00028972
- rabs-5: (allele) WBPaper00029049
- rae-1: (RNAi) WBPaper00030951
- rbm-28: (RNAi) WBPaper00030951
- rbm-34: (RNAi) WBPaper00030951
- repo-1: (RNAi) WBPaper00030951
- rev-1: (RNAi) WBPaper00030951
- rfc-1 (Replication factor C subunit 1): (RNAi) WBPaper00030951
- rft-1 (Riboflavin transporter rft-1): (RNAi) WBPaper00030951
- rha-2: (RNAi) WBPaper00030951
- riok-1: (RNAi) WBPaper00030951
- rme-1: (RNAi) WBPaper00004718
- rme-2: (RNAi) WBPaper00030951; (RNAi) WBPaper00028972
- rme-8: (RNAi) WBPaper00004810; (RNAi) WBPaper00030951
- rnp-4: (RNAi) WBPaper00030951
- rnp-6: (RNAi) WBPaper00030951
- rnr-2 (Ribonucleoside-diphosphate reductase small chain): (RNAi) WBPaper00030951
- rpa-1: (RNAi) WBPaper00030951
- rpac-40: (RNAi) WBPaper00030951
- rpap-2: (RNAi) WBPaper00030951
- rpb-11: (RNAi) WBPaper00030951
- rpb-6: (RNAi) WBPaper00030951
- rpb-7: (RNAi) WBPaper00030951
- rpb-8: (RNAi) WBPaper00030951
- rpc-25: (RNAi) WBPaper00030951
- rpl-12: (RNAi) WBPaper00030951
- rpl-18: (RNAi) WBPaper00030951
- rpl-23A.2: (RNAi) WBPaper00030951
- rpoa-12: (RNAi) WBPaper00030951
- rpoa-49: (RNAi) WBPaper00030951
- rpom-1 (DNA-directed RNA polymerase): (RNAi) WBPaper00030951
- rps-18: (RNAi) WBPaper00030951
- rps-8: (RNAi) WBPaper00030951
- rrp-1: (RNAi) WBPaper00030951
- rsl-24D1: (RNAi) WBPaper00030951
- rsp-3: (RNAi) WBPaper00030951
- rsp-7: (RNAi) WBPaper00030951
- rtfo-1: (RNAi) WBPaper00030951
- ruvb-2: (RNAi) WBPaper00030951
- sams-5: (RNAi) WBPaper00030951
- sar-1: (RNAi) WBPaper00030951
- sars-2: (RNAi) WBPaper00030951
- sart-3: (RNAi) WBPaper00030951
- sas-4: (RNAi) WBPaper00030951
- sas-5 (Spindle assembly abnormal protein 5): (RNAi) WBPaper00030951
- sca-1: (RNAi) WBPaper00030951
- scc-3: (RNAi) WBPaper00030951
- sco-1: (RNAi) WBPaper00030951
- sds-22: (RNAi) WBPaper00030951
- sec-20: (RNAi) WBPaper00030951
- sec-23: (RNAi) WBPaper00006236
- sec-24.1 (Protein transport protein Sec24C): (RNAi) WBPaper00030951
- sec-6 (Exocyst complex component 3): (RNAi) WBPaper00030951
- sel-8: (RNAi) WBPaper00030951
- sem-5: (RNAi) WBPaper00030951
- set-16: (RNAi) WBPaper00030951
- sfa-1: (RNAi) WBPaper00030951
- sftb-1: (RNAi) WBPaper00030951
- sftd-3: (RNAi) WBPaper00030951
- skr-1: (RNAi) WBPaper00030951
- skr-18: (RNAi) WBPaper00030951
- sly-1: (RNAi) WBPaper00030951
- smc-3: (RNAi) WBPaper00030951
- smgl-1: (RNAi) WBPaper00030951
- smgl-2: (RNAi) WBPaper00030951
- snap-1: (RNAi) WBPaper00030951
- snap-29: (RNAi) WBPaper00030951
- snfc-5: (RNAi) WBPaper00030951
- snpc-3.4: (RNAi) WBPaper00030951
- snr-1: (RNAi) WBPaper00030951
- snr-2: (RNAi) WBPaper00030951
- snr-4: (RNAi) WBPaper00030951
- snr-5: (RNAi) WBPaper00030951
- snr-7: (RNAi) WBPaper00030951
- snrp-3: (RNAi) WBPaper00030951
- snu-13: (RNAi) WBPaper00030951
- soap-1: (RNAi) WBPaper00030951
- spcs-1: (RNAi) WBPaper00030951
- spcs-2: (RNAi) WBPaper00030951
- spcs-3: (RNAi) WBPaper00030951
- spd-1: (RNAi) WBPaper00030951
- spd-2: (RNAi) WBPaper00030951
- spdl-1: (RNAi) WBPaper00030951
- spg-7: (RNAi) WBPaper00030951
- spot-1: (RNAi) WBPaper00030951
- sptf-3: (RNAi) WBPaper00030951
- srh-49 (Serpentine Receptor, class H): (RNAi) WBPaper00030951
- srpa-68: (RNAi) WBPaper00030951
- ssb-1: (RNAi) WBPaper00030951
- stc-1: (RNAi) WBPaper00030951
- stim-1: (RNAi) WBPaper00030951
- stn-1: (RNAi) WBPaper00030951
- str-161: (RNAi) WBPaper00030951
- suco-1: (RNAi) WBPaper00030951
- swsn-3: (RNAi) WBPaper00030951
- swsn-7: (RNAi) WBPaper00030951
- syf-2: (RNAi) WBPaper00030951
- syx-4: (RNAi) WBPaper00030951
- syx-5: (RNAi) WBPaper00030951
- T01B7.5: (RNAi) WBPaper00030951
- T09A5.5: (RNAi) WBPaper00030951
- T10B5.3: (RNAi) WBPaper00030951
- T14B4.3 (VWFA domain-containing protein): (RNAi) WBPaper00030951
- T20B12.3: (RNAi) WBPaper00030951
- T20B12.7 (Anamorsin homolog): (RNAi) WBPaper00030951
- T22H9.1 (rRNA biogenesis protein RRP36): (RNAi) WBPaper00030951
- T23B12.13: (RNAi) WBPaper00030951
- T24C4.5: (RNAi) WBPaper00030951
- T25G3.3: (RNAi) WBPaper00030951
- T27F6.6: (RNAi) WBPaper00030951
- tads-1: (RNAi) WBPaper00030951
- taf-1: (RNAi) WBPaper00030951
- taf-5: (RNAi) WBPaper00030951
- tag-267: (RNAi) WBPaper00030951
- tag-335 (Mannose-1-phosphate guanylyltransferase catalytic subunit beta): (RNAi) WBPaper00030951
- tba-4: (RNAi) WBPaper00030951
- tbg-1: (RNAi) WBPaper00030951
- tbp-1: (RNAi) WBPaper00030951
- tct-1: (RNAi) WBPaper00030951
- tfg-1: (RNAi) WBPaper00030951
- tftc-3: (RNAi) WBPaper00030951
- tin-44: (RNAi) WBPaper00030951
- tir-1: (RNAi) WBPaper00030951
- tkt-1 (transketolase): (RNAi) WBPaper00030951
- tln-1: (RNAi) WBPaper00030951
- tomm-22: (RNAi) WBPaper00030951
- top-1: (RNAi) WBPaper00030951
- tpxl-1: (RNAi) WBPaper00030951
- tra-1: (RNAi) WBPaper00030951
- tra-2: (RNAi) WBPaper00030951
- trd-1: (RNAi) WBPaper00030951
- trm-61A (tRNA (adenine(58)-N(1))-methyltransferase catalytic subunit TRMT61A): (RNAi) WBPaper00030951
- trmt-10C.2: (RNAi) WBPaper00030951
- trmt-6: (RNAi) WBPaper00030951
- trr-1: (RNAi) WBPaper00030951
- tsfm-1: (RNAi) WBPaper00030951
- tsg-101: (RNAi) WBPaper00031035
- tsr-2: (RNAi) WBPaper00030951
- ttbk-4: (RNAi) WBPaper00030951
- ttc-4: (RNAi) WBPaper00030951
- ttr-14 (Transthyretin-like family protein): (RNAi) WBPaper00030951
- uba-1 (E1 ubiquitin-activating enzyme): (RNAi) WBPaper00030951
- ugt-59: (RNAi) WBPaper00030951
- ula-1: (RNAi) WBPaper00030951
- unc-112: (RNAi) WBPaper00030951
- unc-15 (Paramyosin): (RNAi) WBPaper00030951
- unc-32: (RNAi) WBPaper00030951
- unc-45: (RNAi) WBPaper00030951
- unc-52 (Basement membrane proteoglycan;Basement membrane-specific heparan sulfate proteoglycan core protein;Ig-like domain-containing protein): (RNAi) WBPaper00030951
- unc-53: (RNAi) WBPaper00030951
- unc-97: (RNAi) WBPaper00030951
- uri-1 (Unconventional prefoldin RPB5 interactor): (RNAi) WBPaper00030951
- use-1: (RNAi) WBPaper00030951
- uso-1: (RNAi) WBPaper00030951
- usp-39: (RNAi) WBPaper00030951
- utp-11: (RNAi) WBPaper00030951
- utp-14: (RNAi) WBPaper00030951
- vab-10: (RNAi) WBPaper00030951
- vab-23: (RNAi) WBPaper00030951
- vap-2: (RNAi) WBPaper00030951
- vars-1: (RNAi) WBPaper00030951
- vep-1: (RNAi) WBPaper00030951
- vha-1: (RNAi) WBPaper00030951
- vha-10: (RNAi) WBPaper00030951
- vha-13: (RNAi) WBPaper00030951
- vha-19: (RNAi) WBPaper00030951
- vha-2: (RNAi) WBPaper00030951
- vha-4: (RNAi) WBPaper00030951
- vha-8 (V-type proton ATPase subunit E): (RNAi) WBPaper00006007; (RNAi) WBPaper00030951
- vha-9: (RNAi) WBPaper00030951
- vps-35: (RNAi) WBPaper00030951
- vps-37: (RNAi) WBPaper00030951
- vps-45: (allele) WBPaper00029049
- W03F9.2: (RNAi) WBPaper00030951
- W06E11.1: (RNAi) WBPaper00030951
- wah-1: (RNAi) WBPaper00030951
- wbp-2: (RNAi) WBPaper00030951
- wee-1.3: (RNAi) WBPaper00030951
- xpo-2: (RNAi) WBPaper00030951
- Y19D2B.1: (RNAi) WBPaper00030951
- Y39B6A.3: (RNAi) WBPaper00030951
- Y41D4B.11: (RNAi) WBPaper00030951
- Y44F5A.1 (WD repeat-containing protein 55): (RNAi) WBPaper00030951
- Y47G6A.15 (DUF148 domain-containing protein): (RNAi) WBPaper00030951
- Y48A6B.3: (RNAi) WBPaper00030951
- Y48A6C.4: (RNAi) WBPaper00030951
- Y48G1C.8: (RNAi) WBPaper00030951
- Y49E10.21 (Conserved oligomeric Golgi complex subunit 7;RAD50-interacting protein 1): (RNAi) WBPaper00030951
- Y49F6B.2: (RNAi) WBPaper00030951
- Y53C10A.15: (RNAi) WBPaper00030951
- Y53C12B.1: (RNAi) WBPaper00030951
- Y54G11A.17 (L51_S25_CI-B8 domain-containing protein): (RNAi) WBPaper00030951
- Y62E10A.24: (RNAi) WBPaper00030951
- Y6B3B.9: (RNAi) WBPaper00030951
- Y73B3A.1: (RNAi) WBPaper00030865
- Y75B8A.7: (RNAi) WBPaper00030951
- Y79H2A.3: (RNAi) WBPaper00030951
- Y82E9BR.3: (RNAi) WBPaper00030951
- yju-2 (Splicing factor YJU2): (RNAi) WBPaper00030951
- ykt-6: (RNAi) WBPaper00030951
- zfh-2: (RNAi) WBPaper00030951
- zipt-11: (RNAi) WBPaper00030951
- ZK1127.4: (RNAi) WBPaper00030951
- ZK632.2: (RNAi) WBPaper00030951
- ZK686.2: (RNAi) WBPaper00030951
- ZK686.3: (RNAi) WBPaper00030951
- ZK795.3: (RNAi) WBPaper00030951
- ZK856.11: (RNAi) WBPaper00030951
- ZK856.19: (RNAi) WBPaper00030951
- ZK899.2: (RNAi) WBPaper00030951
- znf-593: (RNAi) WBPaper00030951
